Organism: Homo sapiens
Source: Harmonizome dataset HMDB Metabolites of Enzymes
Set type: metabolite
Association: protein-metabolite associations by manual literature curation
Measurement: association by literature curation

Genes (34):
- APOA1 (apolipoprotein A1)
- APOA4 (apolipoprotein A4)
- APOA5 (apolipoprotein A5)
- APOB (apolipoprotein B)
- APOC3 (apolipoprotein C3)
- APOE (apolipoprotein E)
- CD36 (CD36 molecule (CD36 blood group))
- CEL (carboxyl ester lipase)
- CES1 (carboxylesterase 1)
- CETP (cholesteryl ester transfer protein)
- CPT1A (carnitine palmitoyltransferase 1A)
- CPT1B (carnitine palmitoyltransferase 1B)
- CPT2 (carnitine palmitoyltransferase 2)
- DGAT1 (diacylglycerol O-acyltransferase 1)
- DGAT2 (diacylglycerol O-acyltransferase 2)
- LIPA (lipase A, lysosomal acid type)
- LIPC (lipase C, hepatic type)
- LIPE (lipase E, hormone sensitive type)
- LIPF (lipase F, gastric type)
- LIPG (lipase G, endothelial type)
- LPL (lipoprotein lipase)
- MGLL (monoglyceride lipase)
- MOGAT1 (monoacylglycerol O-acyltransferase 1)
- MOGAT2 (monoacylglycerol O-acyltransferase 2)
- MOGAT3 (monoacylglycerol O-acyltransferase 3)
- MTTP (microsomal triglyceride transfer protein)
- P4HB (prolyl 4-hydroxylase subunit beta)
- PLB1 (phospholipase B1)
- PNLIP (pancreatic lipase)
- PNLIPRP1 (pancreatic lipase related protein 1)
- PNLIPRP2 (pancreatic lipase related protein 2 (gene/pseudogene))
- PNPLA3 (patatin like domain 3, 1-acylglycerol-3-phosphate O-acyltransferase)
- PNPLA4 (patatin like domain 4, phospholipase and triacylglycerol lipase)
- SLC27A1 (solute carrier family 27 member 1)

Gene set: TG(20:3n6/14:0/22:6(4Z,7Z,10Z,13Z,16Z,19Z))
Link: http://www.hmdb.ca/metabolites/HMDB53663
